Organism: Sus scrofa
Source: Gene Ontology annotations
Aspect: molecular function
Evidence codes: IDA direct assay; IEA electronic annotation

Genes annotated directly (1):
- DHDH (dihydrodiol dehydrogenase): enables, IDA PMID:11306093; IEA

GO term: galactose 1-dehydrogenase (NADP+) activity
Catalysis of the reaction: D-galactose + NADP+ = D-galactonolactone + NADPH.
Identifier: GO:0047910
Parent terms: is a oxidoreductase activity, acting on the CH-OH group of donors, NAD or NADP as acceptor
